Mesomelia
Homo sapiens, DisGeNET, all sources

UMLS: C0549306
Class: Congenital Abnormality

Score 0.3 or more (2):
- LBR (lamin B receptor)
- CILK1 (ciliogenesis associated kinase 1)

Score 0.1 to 0.3 (23):
ROR2, SHOX, ACAN, DHCR7, DVL1, DVL3, FGFR3, NEK1, TONSL, NOTCH2, PTH1R, RMRP, TBX15, WNT5A, TRIP11, EIF4A3, GPC6, SIK3, DONSON, WDR35, IFT80, NXN, CREB3L1

Score below 0.1, mostly text-mined (2):
SHH, LMBR1
